# NONHSAG001557

Organism: Homo sapiens
Source: miEAA, NPInter mature

microRNAs (10):
hsa-miR-139-3p hsa-miR-181b-3p hsa-miR-199a-5p hsa-miR-199b-5p hsa-miR-326 hsa-miR-330-3p hsa-miR-382-5p hsa-miR-485-3p hsa-miR-6884-5p hsa-miR-6893-3p
